ABF3 (abscisic acid responsive elements-binding factor 3) (part 3 of 3)
Arabidopsis thaliana, UniBind robust binding sites

Method: ChIP-seq peaks with a well-placed motif match, within 1000 bases of a transcription start site

Genes with a site, most supported first, continued:
AT5G64880, PROPEP3, AT5G64910, CPR5, ATH13, MAF5, AT5G65100, ACX2, AT5G65120, AT5G65130, TPPJ, SDH2-3, AT5G65260, RABA4a, GCL1, AT5G65290, AT5G09335, GRF8, AT5G65440, AT5G65470, AT5G09455, AT5G65840, AT5G65850, ACR1, AT5G65920,
CHY1, AT5G65950, AT5G65990, AT5G09565, AT5G66052, AT5G66053, AT5G66120, ATRAD17, STR18, SHI, MAN7, AT5G66480, AT5G66490, AT5G66580, AT5G09645, DAR6, DAR3, AT5G09665, HB53, AT5G09695, IDD1, AT5G66755, SDH1-1, AT5G66780, AT5G09775,
AT5G66820, SNRK2.3, ABA1, HEC1, ALC, AT5G67140, EPS1, AT5G67170, AT5G67200, AT5G09845, AT5G67220, IRX14-L, SKIP2, AT5G09855, MYBR1, NRAMP4, AT5G67340, CGLD27, AT5G67410, ZF1, AT5G67455, FH6, AT5G67490, VDAC2, AT1G01100,
IQD18, KCS1, AT1G01170, AT1G01180, AT1G04013, AT1G01240, AT1G01250, AT1G01440, AT1G01448, AT1G01453, PIPK11, LEA14, AT1G01880, AT1G01890, SBTI1.1, ARK2, AT1G02067, AT1G02080, NAC003, AT1G02270, AT1G02475, AT1G02480, AT1G04137, AT1G02770, RALF1,
PSAD-2, AT1G03200, AT1G04177, ATDUF1, DBE1, AT1G03370, AT1G03400, AT1G03440, AT1G03457, AT1G03510, AT1G03515, SCAMP4, AT1G03740, AT1G03820, GBF4, AT1G04233, AT1G04040, AT1G04140, AT1G04200, AT1G04430, TPR4, AT1G04540, AT1G04560, CLE20, AT1G05120,
HDG2, ZIP5, AT1G05320, ARI5, AT1G06170, GPAT1, PMD2, AT1G06640, EXO70B2, SLP1, AT1G07030, NDA1, AT1G07280, AT1G07400, RABA2b, AT1G07650, AT1G08210, CPNIFS, ENODL18, ALB1, CSD1, H2AXA, AT1G08890, ESL1, AT1G08940,
SRC2, AT1G09195, AT1G09200, AT1G09460, AT1G04723, ATP-PRT2, HEMA2, AT1G10020, AT1G10040, AT1G10050, GSTU18, CPISCA, emb2004, AT1G10682, PRS3, AT1G04823, AT1G10850, AT1G04827, AT1G10865, SNRK2.4, TMN1, AT1G11160, AT1G11330, AT1G11390, PYM,
AT1G11480, AT1G04857, AT1G11590, CYP77B1, AT1G11940, NRT1.1, AT1G12150, AT1G12160, AT1G12170, AT1G12180, RFL1, AT1G04943, AT1G04947, AT1G12411, ACR8, AT1G12460, EXPA7, PEPKR1, CYP71B2, ACA.l, LINC2, MIR8166, RTFL17, AT1G05007, AT1G13380,
AT1G13670, AT1G14240, AT1G14580, AT1G14600, AT1G14710, XTH28, SDS, AT1G14890, AT1G14990, scpl50, AT1G15090, AT1G15120, BOR4, AT1G05197, TPL, NRAMP6, AT1G05217, WAKL1, RAD23A, AT1G16500, AT1G16515, AT1G16520, ABA3, AT1G17147, GSTU26,
AT1G17310, AT1G17330, AT1G17345, LOX3, NOF1, PRA1.F1, AT1G05317, AT1G17960, AT1G17970, ATARCA, GC2, AT1G05387, AT1G18210, PUP9, EPR1, AT1G18382, AT1G18390, BEE1, MIF3, AT1G05447, WRKY61, ARR7, AT1G05497, AT1G19430, KCS4,
CLH1, AT1G19680, MP, AT1G20225, AT1G20230, AT1G20250, VAB3, AT1G20320, DRT112, TIM17-1, AT1G20490, HMGB3, AT1G20820, MCD1, CDKB2;2, AT1G20970, AT1G05617, AT1G05663, AT1G05667, U6atac2, AT1G21395, AT1G21400, SKP2A, AT1G21580, NADK2,
AT1G21730, UGT85A2, AT1G22440, AT1G22550, RABG3B, MDP40, AT1G23070, AT1G23200, AT1G05813, ARF1, ALDH2B7, CSLA10, AT1G24080, AT1G24090, ARL1, AT1G24475, AT1G24580, TLP10, OVA9, AT1G25360, AT1G25390, AT1G25422, AT1G05963, PFT1, AT1G25550,
AT1G25570, AT1G26270, AT1G26761, AT1G06037, AT1G26920, AT1G27000, AT1G06043, GSTU13, AT1G27290, AT1G06083, AT1G27300, AT1G27461, AT1G27470, AT1G27480, MAP65-8, DPL1, GH3.17, AT1G28280, GRX480, AT1G28650, AT1G29500, AT1G06307, AT1G30190, INT2, ERD4,
PSAK, DIS2, AT1G30860, AT1G31040, AT1G31150, AGO3, AT1G06433, PSAF, MIR404, ECS1, AT1G31750, AT1G31790, CYP97A3, AT1G31910, AT1G31920, XLG3, AT1G06533, RCD1, PRS2, AT1G32650, AT1G32760, NAC014, AT1G33480, AT1G33700, GXMT1,
OHP2, EPF2, AT1G35150, GF14 PHI, AT1G35255, MLP165, AT1G35350, AT1G06867, U1.14p, ANNAT1, TPPD, AT1G06947, AT1G06953, AT1G36070, ACC2, AT1G36622, AT1G42480, LCV2, MIR5024, ILL6, AT1G44790, AT1G07293, AT1G45160, AT1G45163, AT1G45165,
RAP2.1, AT1G47130, 5PTASE11, AT1G07397, AT1G07407, AT1G47980, AT1G07463, AT1G48040, KU80, AT1G07507, GH9C1, ATPI4K ALPHA, AT1G49420, AT1G49450, AT1G49580, TRB1, BCAT7, AT1G50100, AT1G50380, AT1G50450, AT1G50575, AT1G50580, AT1G50590, AT1G50930, GA2OX7,
AT1G07743, ABCG12, MSR2, AT1G07763, AT1G52680, LEA7, AT1G52700, AT1G52710, AT1G52720, AT1G53025, AT1G53190, TCP3, AT1G53290, GLY3, AT1G53620, PME2, UBP1A, ALDH7B4, AT1G54110, RSH3, NF-YA5, AT1G07947, BRX-LIKE3, AT1G54385, AT1G54500,
PES1, AT1G54575, AT1G07983, GAMMA-H2AX, AT1G54700, HUB2, AT1G55365, NDF5, AT1G55590, MIR158b, CAX5, AT1G55917, SERAT2;1, AT1G56000, AT1G56140, AT1G56553, AT1G56700, AT1G56720, AT1G57590, AT1G57600, Cand1, PUP18, ATP-PRT1, TCP8, AT1G58400,
ZCF37, GolS4, SCRL7, AT1G61050, AT1G61100, AT1G61180, GPT2, BGLU45, AT1G08437, BGLU46, AT1G62305, AT1G62320, AT1G62330, AT1G62422, AT1G62510, FMO GS-OX3, KAS III, AT1G62660, AT1G62730, Hop2, AT1G08583, AT1G62950, PP2-A11, AT1G63220, AT1G63490,
TRM12, YDA, CYP86A7, AT1G64130, AT1G64290, AT1G64405, AT1G64420, AT1G64430, AT1G64563, DUO3, AT1G64600, AT1G64610, MGL, BDG1, GTG1, AT1G65000, AT1G65010, CBSX6, AT1G65510, AT1G08817, MYB20, RGL1, PXMT1, AT1G66810, AT1G66820,
AT1G67000, AT1G67060, SWEETIE, AT1G08907, LINC1, AT1G08923, AT1G67350, REV3, AT1G67510, LOX6, AT1G67855, AT1G67856, AT1G67910, AT1G67920, AT1G68250, AT1G08983, AT1G68360, AT1G68470, BBX14, TKPR2, AT1G08993, TADA, AT1G68730, PPC4, NUDX1,
AT1G68770, IDA, bZIP, AT1G69130, CRC, ELF5A-3, HVA22C, AT1G69790, AT1G69900, AT1G70000, AT1G70100, AT1G70160, AT1G70185, AT1G70190, AT1G70280, AT1G70450, AOAT2, AT1G70600, ABCB26, AT1G70740, AT1G09197, HB18, AT1G09217, AT1G71020, AT1G71070,
AT1G71110, SOL1, AT1G72010, PSY1R, AT1G72350, AT1G72410, AT1G72416, AT1G72570, AT1G09327, AT1G72740, TIM23-2, AT1G72755, AT1G09363, AT1G73020, VPS46.2, AT1G09367, SUVH3, KTI1, AT1G09387, MKK9, ALPHA DOX2, ESP1, AT1G73850, HSP101, AT1G74320,
AT1G09447, AT1G74410, AT1G75150, AT1G75160, AT1G75200, AT1G75210, AT1G75400, AT1G75490, AT1G75560, AT1G75570, AT1G75620, AT1G09573, GH9B7, AT1G75730, AT1G76010, AT1G76120, AMY2, AT1G76140, ERD14, AT1G76185, AT1G76240, AT1G76600, CML38, AT1G09653, AT1G76728,
AT1G76810, AT1G76820, AT1G77060, STP14, AT1G77220, AT1G77260, AT1G77270, AT1G77280, AT1G77290, AT1G77670, AT1G77750, GSTU23, GGH3, AT1G09833, AT1G78860, AT1G79130, AT1G79630, AT1G09907, WRI4, AT1G80120, GLYI7, AT1G80165, AT1G80170, AT1G80290, GA3OX4,
GA3OX2, AT1G80570, AT1G80610, AT1G80620, AT1G80690, AT1G80700, J8, RHA2B, PAP1, HB17, MPK17, MLP329, AT2G04005, AT2G01540, AT2G01600, AT2G01720, CPSF73-II, PAP7, PAP8, AT2G01913, IDD4, AT2G04185, HB21, AT2G02570, CYP71B9,
AT2G02620, AT2G04255, AT2G02780, AT2G03020, NRP1, MIR398a, PAP9, AT2G03550, SPR1, AT2G04545, NMD3, AT2G03823, CR88, bZIP48, AT2G04039, AT2G04137, AT2G04080, IBR5, AT2G04680, LHCB2.2, AT2G05310, AT2G05518, AT2G13660, AT2G13665, CALS5,
AT2G14080, AT2G14520, AT2G06315, AT2G06345, AT2G15695, AT2G15830, KCS9, AT2G06635, AT2G16750, AT2G16790, AT2G16800, PIP2;8, AT2G16860, AT2G17300, MLO8, AT2G07005, STY8, AT2G17787, AT2G18090, AT2G18210, AT2G18340, AT2G18560, AT2G18980, AT2G19310, AT2G19320,
KEA4, AT2G19802, NADP-ME1, RIN13, ULT2, GRP2B, AT2G21210, XK-1, AT2G21380, LEA, AT2G21500, AT2G21780, AT2G21930, SKIP6, AT2G21960, AT2G22200, AT2G22280, RABH1d, CYP79B3, AT2G22460, AT2G22465, AGL17, IAA8, bZIP6, NAGS1,
SCPL11, SNG1, AT2G23100, AT2G23110, GH3.3, MYB70, AT2G07940, RTNLB13, YCF37, AT2G23672, AT2G23700, AT2G23910, AT2G24130, CYP71B6, AT2G24440, AT2G24530, VAMP712, AT2G25590, AT2G25690, AT2G25730, ATCTH, PYL2, GLDP2, CYP711A1, AT2G26190,
ER, AT2G26340, AT2G26370, AT2G26520, WEB1, RPN13, AT2G26600, EIL1, LCR9, AAO3, PAP12, AT2G27520, AT2G08210, AT2G27850, AT2G28200, AT2G28330, AT2G28400, VHA-A1, EXPA6, HAI3, AT2G29620, AT2G29628, THIC, PHT4;1, AT2G29679,
CDC6, UGT71C1, AT2G30000, TBL45, WRKY25, AT2G30560, PSBW, LGT5, AT2G30720, AT2G30730, AT2G30780, HVT1, AT2G30925, AT2G30930, TCP10, AT2G31560, AT2G31800, AT2G31810, AT2G31820, AT2G31945, AT2G31990, PTAC18, AT2G32190, GLR5, AXL,
AT2G32760, AT2G32970, ATP3, RLP26, XID, AT2G33250, AT2G33320, AT2G08570, PDLP3, AT2G33390, BUBR1, EMB3113, AT2G34110, AT2G34325, AT2G34340, AT2G34450, AT2G34460, CYP710A1, AT2G34620, PID, NF-YA4, AT2G34810, AT2G08690, MEE25, EDA3,
AT2G34985, AT2G34990, ATL9, KUP11, AT2G08710, AT2G35170, AT2G35637, AT2G35730, scpl28, AT2G35910, AT2G36220, AT2G36290, AT2G36295, AT2G08790, AT2G36430, AT2G36500, AT2G36670, AT2G36770, AT2G36780, AT2G36792, MAT3, TRFL8, AT2G37290, AT2G37440, AT2G37585,
AT2G37610, EXP3, AT2G37660, AT2G37670, RLK, AT2G37980, PHT4;2, AT2G38180, AT2G38465, AT2G08965, WRKY33, AT2G38480, AT2G08975, AT2G38646, PECT1, MVD1, ANNAT3, YLS5, AT2G38905, EMB2799, AT2G39110, AT2G39130, AT2G09010, ATATH8, AT2G09015,
AT2G09020, SNZ, ABCG1, AT2G09040, MAKR4, AT2G39375, TRM18, AT2G09055, UMAMIT14, AT2G39518, MIR8121, CYT1, AT2G40050, CLC2, GEA6, DREB2C, ASG8, AT2G40600, AT2G40620, AT2G40630, WRKY54, AT2G41050, AT2G41060, AT2G09220, TCH3,
AT2G41200, AT2G41380, AT2G09260, AT2G09265, AT2G41670, AT2G41810, PGAZAT, AT2G09320, AT2G41990, PLDBETA1, AT2G42020, AT2G42140, AT2G42290, AT2G42300, AT2G42450, AT2G42455, COR15A, AT2G42560, PDF1, IQD14, AT2G43800, LSM6B, AT2G44060, AT2G44360, AT2G44380,
BGLU28, WRKY12, SEC61 BETA, AT2G45100, EXPB4, GAE4, BEN1, AT2G45720, BAP2, AT2G46150, AT2G46200, SLD2, GBF3, AT2G09715, AGP16, SPA1, AT2G46360, AT2G46535, AT2G09750, AT2G46690, ABCB4, PTI1-4, MYB2, AT2G47210, DUF6,
AT2G47370, AT2G47380, AT2G47440, MYB12, AT2G47670, ALG3, TSPO, AT2G47780, AT2G47870, AT2G47890, AT2G48030, KIN10, AT3G01270, VDAC1, AT3G01300, AT3G01310, AT3G01430, PPT2, AT3G01560, AT3G01570, AT3G01572, RGLG1, AT3G01690, AGP11, AT3G01705,
AT3G01115, GAUT9, SAMDC, AT3G02480, LBD41, LPP3, AT3G02610, AT3G02715, DJ1D, TRXF1, AT3G02740, AT3G02750, IPP2, AT3G02790, AT3G02880, CSLD3, NAC045, AT3G03870, AT3G03890, AT3G04470, AT3G04485, AT3G04525, PPCK2, MIR167c, AT3G04930,
AT3G05320, AT3G05390, AT3G05400, AT3G05525, NF-YA2, AT3G05770, AIF1, AT3G01765, AT3G01775, AT3G05900, AT3G05910, AT3G05990, AT3G06000, AT3G06070, TBL10, AT3G06085, AT3G06125, MEE32, AGP27, AT3G06570, AT3G01865, AT3G66654, IMPA-1, AT3G06770, SGT,
AT3G07025, CSLC6, AT3G07470, AT3G07480, AT3G07570, AT3G07690, Hsp89.1, AT3G08650, AT3G09100, PYK10, AT3G09280, AT3G02195, AT3G09340, Fes1A, PLL3, AT3G09505, AT3G09540, AT3G09550, AT3G09620, AT3G09870, ATB' BETA, RABC2b, MDHAR, DFC, AT3G10185,
AT3G10195, AT3G10200, AT3G10310, AT3G10405, AT3G11165, FAD7, BSMT1, AT3G02435, AT3G02445, AT3G11590, NHL1, AT3G11760, AT3G12100, ACT11, scpl17, AT3G12210, SCPL15, TGA6, AT3G12640, AT3G12833, BRG3, ATSPO11-1, PUT4, AT3G13660, AT3G13672,
LDL2, ATBFRUCT1, AT3G02785, AT3G13800, AT3G13910, AT3G13940, CAX9, FAB1B, PME3, RTFL10, GGPS3, IQD10, AT3G15055, RABA1g, AT3G15090, AT3G03055, AT3G03065, AT3G15220, AT3G15240, AT3G15359, AT3G15440, AT3G15450, IAA19, AT3G15548, AT3G15550,
AT3G15570, AT3G15578, AT3G15670, AT3G03165, AT3G15909, AT3G03195, AT3G15940, AT3G03225, PAB6, JAL31, AT3G03335, AT3G16560, PLDP1, GATA17, AT3G17090, AT3G17160, CIPK1, AT3G17520, AT3G17530, AT3G17950, AT3G18210, AT3G18215, AT3G03675, ATSYTF, PUB29,
AT3G18773, AT3G19080, AT3G19230, AT3G19235, AT3G19240, AT3G19340, MPC, DWF1, AT3G19900, AT3G19910, AT3G03935, CYP705A19, ERF7, NDR1, EIN3, UCNL, AT3G21465, AT3G21670, SGP2, AT3G22150, FHY3, AT3G22270, AOX1A, TIC, AT3G22570,
HMT3, DMC1, IAA2, AT3G23170, bHLH34, MYB15, FIB4, CYN, AT3G23600, RTFL13, HGL1, AT3G23700, Tic22-III, AT3G23860, AT3G23870, AT3G23930, BLI, HSP60, AT3G24093, AT3G24100, AT3G04625, AT3G24190, AT3G04745, AT3G04785, AT3G24670,
AT3G24715, AT3G04815, AT3G24780, RIN4, FaTA, AGC2-1, AFH1, AT3G25590, AT3G25600, ABCG21, AT3G25880, NIMIN-2, HMT-1, AT3G26147, AT3G05005, CYP71B23, CYP71B37, AT3G26480, AT3G26560, AT3G26730, CCL, AT3G26742, AT3G26750, AFB2, TCP20,
GHS1, UKL2, AT3G27200, AT3G27360, AT3G27410, AT3G27415, UKL5, MYB118, AT3G27809, MYB21, AT3G27825, RPL12-A, SWEET4, CYP81D11, AT3G29000, AT3G29173, P1R3, AT3G29637, AT3G29638, AT3G30460, AT3G42150, AT3G42860, BPM6, LTPG2, AT3G43850,
AT3G43960, AT3G44160, CAF1a, NAC060, AT3G06765, PSK3, ACD1, scpl48, AT3G45040, AT3G45050, AT3G45260, AT3G45530, AT3G45577, AT3G45820, AT3G45830, AT3G07435, AT3G46540, AT3G46600, AT3G46700, PHT4;3, AT3G47010, AT3G47020, G3Pp1, CDF3, SRO4,
AT3G48070, LCR48, WNK3, AT3G48660, CXE13, AT3G48710, AT3G49200, AT3G49220, BCAT3, bZIP5, AT3G49820, AT3G49830, AT3G49970, PEN3, CEJ1, AT3G50270, HR1, AT3G08125, AT3G08130, KRP2, AT3G50650, IDD2, AT3G51130, AT3G51200, AT3G51210,
AT3G08200, AT3G51400, IMK2, ACX4, AT3G52060, AT3G52070, AT3G52110, PHF1, AT3G52285, IQD3, AT3G52460, AT3G52700, AT3G52740, PAP20, AT3G52830, AT3G53040, RTFL1, RIP3, AT3G53360, AT3G53680, CHX20, AT3G53730, RBL4, TRFL4, AT3G53960,
AT3G54550, HTA11, PHT1;7, CDT1B, BME3, AT3G54940, TT5, MKP1, AT3G55420, EXPA16, AT3G55735, PROT2, CCR3, AT3G55960, UGP3, MRLK, SIB1, AT3G56720, AT3G57020, AT3G08835, AT3G57070, SIP2, CPK32, AT3G08965, AT3G57780,
AT3G57890, AT3G09095, BZIP61, AT3G58440, AT3G58450, AT3G09185, PIL6, AT3G59430, AT3G59870, ARGOS, AT3G09255, AT3G59910, GDI2, AT3G59923, AT3G59926, AT3G09265, AT3G59940, AT3G09315, SPL12, BGLU16, PEX11E, AT3G61080, MIR8182, TRM14, AT3G61420,
PIP1A, CYSC1, POB1, AGP20, AT3G09695, AT3G61700, AT3G61750, AT3G61755, AT3G61920, AT3G62000, AT3G62010, AT3G62050, AT3G62060, AT3G62080, IAA30, AT3G62180, AT3G62190, AT3G62310, AT3G62380, TBL6, AT3G62400, AT3G09795, AT3G62580, AT3G62650, AT3G62735,
BGLU7, AT3G09875, AUD1, TIR1, AT3G62990, GID1B, RRF, PLP9, AT3G63210, AT3G63445, BB, EDA34, HAM3, AT4G03545, AT4G00300, AT4G00500, AT4G00520, SK32, ANL2, AT4G01150, AT4G01335, AT4G01350, AT4G01435, AT4G01650, AT4G01670,
AT4G01671, AT4G03955, AT4G01760, AT4G01930, AT4G01935, STS, AT4G02370, AT4G03020, XTH9, CYCD6;1, DFL2, AT4G03405, AT4G03410, GSL05, AT4G03600, AT4G03610, AT4G03820, APR1, AT4G04630, MSRB6, FBS3, MYB74, RAP2.9, AT4G07390, AT4G07965,
UMAMIT20, SUB1, FBH2, AT4G09560, AT4G10150, NIP5;1, CID12, NDPK3, AT4G11450, AT4G11910, AT4G11970, AT4G12000, AT4G12005, SMO1-1, CYP706A7, AT4G12340, AT4G12450, ORP2B, AT4G12790, AT4G13110, MEE55, MYB79, AT4G13495, PRR2, AT4G13970,
AT4G14342, AT4G14345, ACD6, AT4G14548, APS3, ELIP2, AT4G14740, AT4G06280, AT4G14819, OASA1, FdC1, ABCG30, IAGLU, AT4G15563, AT4G15610, MO1, DI21, AT4G15955, AT4G15960, AT4G16050, AT4G16380, AT4G06400, AT4G06425, AT4G16750, AT4G17098,
AT4G17350, CBL1, AT4G06745, AT4G17840, PYR1, UBP20, AT4G18030, KCO6, AT4G18280, AT4G18340, AT4G18380, AT4G06795, AT4G18422, MRH1, NIP1;2, AT4G18920, ERD3, AT4G19150, AT4G19380, MIR168a, AT4G19410, AT4G19645, AT4G19650, AT4G06910, MIR4240,
ChiC, AT4G06935, AT4G19975, AT4G20040, GALS3, AT4G20362, LSD1, AT4G20860, AT4G20880, AT4G21010, AT4G21020, AAT1, B70, FMN/FHY, AT4G07025, NRT1.8, MSRB9, PRORP3, AT4G21902, sks4, AT4G22060, WRKY31, ORP2A, ACR7, FZR2,
AT4G22980, TRM11, IQD22, PPT1, NLP7, AT4G24100, EMB140, AT4G24275, CER2, HVA22D, AT4G25070, AT4G25090, PMSR4, OLEO1, AT4G25170, AT4G25433, AT4G25690, AT4G25830, AT4G26010, AT4G26060, MEK1, AT4G26255, MIOX4, AT4G26280, AT4G26480,
AT4G26483, AT4G26810, AT4G26820, AT4G26860, AT4G26870, AT4G26940, AT4G27270, AT4G27280, AT4G27290, RD26, PORB, PRA1.H, TPS4, AT4G27560, AT4G27565, AT4G27610, AT4G07895, OPT6, AT4G07905, BGLU9, SLAH2, AT4G27980, AT4G28085, AT4G28088, DGK6,
EXPB3, AT4G28260, RMA2, GrxC5, NINJA, AT4G28915, AT4G08055, HXK1, AT4G08065, OZF2, PFK1, PRF4, AT4G29390, AT4G29400, AT4G29520, AT4G29530, ACHT2, AT4G29680, AT4G08205, AT4G29700, MTO2, AT4G29950, AT4G30097, AT4G30100, ATR2,
XTH19, AT4G30390, AT4G30470, GGP3, AT4G08355, AT4G30790, AT4G08415, AT4G31115, CYP83B1, AT4G08525, AT4G31740, RR10, ASP5, AT4G32060, SHS1, AT4G33110, AT4G08785, ADR1-L1, AT4G33310, AT4G08815, AT4G33660, AT4G33666, AT4G33700, AT4G33770, OST1,
LEJ1, AT4G34180, AT4G34220, AT4G34480, AT4G34630, SQS1, GATA3, AT4G34790, AT4G34800, MRL1, AT4G34840, SLP2, AT4G35025, AT4G35030, AT4G09075, AT4G09085, AT4G35110, DAZ2, GLUR2, AT4G09155, MRPL11, AT4G35510, AT4G09185, AT4G09195, DAW1,
HMGB5, AT4G09235, AT4G35670, AT4G35720, PLDDELTA, ACO1, FD, AT4G36010, NAC076, AT4G09305, AT4G36370, AT4G09315, AT4G09325, AT4G36470, LCB1, BEE2, AT4G36700, HB40, RCE1, GGPS1, AT4G09405, LEJ2, AT4G36980, ACD2, CEN2,
PLP4, PLP5, AT4G37225, AT4G37230, AT4G37235, CYP81D5, CYP81D4, AT4G37380, AT4G37553, AT4G09555, NAGS2, SQE3, AT4G38380, RHS17, AT4G38545, AT4G38550, MYB4, AT4G38670, GRP2, AT4G38700, AT4G38840, AT4G09765, AT4G38930, EDS5, AT4G39040,
IMPL2, AT4G39130, AT4G39170, AT4G09825, SEC14, WRKY13, AT4G39420, RABH1c, AT4G39970, DHS1, AT4G40040, AT4G40042, AT4G40065, AT4G40070, mSFC1, LHCB4.1, TBL35, BRCA2B, AT5G01720, AT5G01732, AT5G01780, SR1, MIR2111b, PRA1.A1, Fes1C,
AT5G02160, AT5G02170, AT5G02220, EXPA9, ALG10, AT5G02430, AT5G00850, AT5G02460, AT5G02615, ANK1, AT5G02720, AT5G02730, AT5G02740, JKD, AT5G03204, ATB' ALPHA, PTL, HD2C, AT5G03870, AT5G03905, AT5G04000, AT5G04030, SDP1, AT5G04045, AtRZ-1c,
AT5G00955, NAMT1, AT5G00975, AT5G00980, AT5G04670, AT5G05220, AT5G01045, CHIL, PIRL1, UGT76C2, AT5G06020, LBD33, TBL9, emb2735, FLA17, AT5G06440, NF-YA10, ABCG22, PGIP1, AT5G06930, ST2B, ATS3, BAG3, EMS1, AT5G07330,
PEI1, GUS2, AT5G08350, AT5G08505, AT5G08510, AT5G08580, SNRK2.1, AT5G09430, PELPK2, AT5G09630, SCPL19, AT5G09670, ACT7, TPR13, AT5G01665, AT5G10120, AT5G10210, ANNAT7, AT5G10235, AT5G10400, AT5G10410, AT5G10525, AT5G10540, AT5G10770, EMP1,
CIPK5, AT5G10980, AT5G10990, AT5G11090, AT5G01865, GLR2.5, HY5, AT5G11460, AT5G11470, AT5G11475, AT5G11550, MED19A, AT5G12440, NF-YA1, MYB46, CLE40, AT5G13210, AT5G02085, PBS3, AT5G13370, NEF1, IQD11, AT5G13500, AT5G13970, AT5G13980,
AT5G14080, AT5G14110, AT5G14120, AT5G14130, AT5G14140, HEMG2, AT5G14260, AT5G14430, NAC085, AT5G14495, AT5G02265, SK13, AT5G14700, AT5G14880, AT5G15040, HB30, AT5G02345, GASA4, AT5G15240, DND1, AT5G15690, AT5G15790, AT5G15815, AT5G15820, COL1,
AT5G15853, AT5G16140, PGLCT, AT5G16235, AT5G16240, AT5G16680, ORC3, MYB9, AT5G16920, AT5G17380, AT5G17390, AT5G18037, AT5G18040, SAUR22, SAUR23, NCBP, APRL7, ANAC087, SIP1;2, AT5G18320, AT5G18400, AT5G18403, AT5G18404, AT5G18430, NUFIP,
Cand7, AT5G02965, TSC10B, AT5G19300, CDPK19, NUDT20, AT5G19700, AT5G19760, AT5G19850, RbcX2, AT5G19900, RAN-1, AT5G20030, AT5G20050, AT5G20220, DIN10, SPS1F, AT5G03175, AL5, TBL16, AT5G03205, AT5G20740, AO1, AT5G03275, B73,
AT5G20995, AT5G21222, AT5G03325, AT5G03335, AT5G22390, AT5G22550, AT5G22680, AT5G22690, MAM1, AT5G23170, STE14A, AT5G23330, AT5G23370, HMGB6, AT5G23575, PDR2, AT5G23700, AT5G23760, TUB8, SLAH3, AT5G03685, AT5G24080, BGLU32, AT5G03765, AT5G24600,
AT5G24610, AT5G24760, AT5G24870, CYP714A1, AT5G25210, EBF2, AT5G25360, AT5G03985, CID6, AT5G25550, RD22, tny, AT5G04115, AT5G25820, IAA28, AT5G26010, DPD1, AGL53, AT5G04595, AT5G04605, AT5G28040, WNK9, AT5G28830, MIR396b, GS2,
AT5G35730, AT5G37070, AT5G37360, TCH2, AT5G05515, AT5G05585, AT5G05605, AT5G38220, AT5G38240, RBCS3B, RAD23D, AT5G38510, AT5G38520, AT5G38710, AT5G38780, PMAT1, SGR4, AT5G39715, AIG2L, CRK42, AT5G06035, AT5G40700, AT5G41110, AT5G41120, BEL1,
AT5G06205, CIP1, AT5G42000, AT5G42190, VAR1, SDG25, AT5G42570, CYP71A16, AOS, AT5G42700, AT5G42840, COR27, AT5G42930, RD21B, AT5G43260, AT5G43310, AT5G43403, AT5G43560, AT5G43620, AT5G06535, BHLH92, AT5G43770, AT5G43830, HSFA6A, ARD4,
AT5G44065, CAD1, AT5G44260, AT5G44410, AT5G44440, AT5G44530, AT5G44566, AT5G44568, AT5G44569, AT5G06595, AT5G06615, AT5G44590, MAP18, RAN1, NPR3, AT5G45275, AT5G45350, RPA70C, AT5G45480, AT5G45490, AT5G45660, AT5G45690, AT5G45700, AT5G46040, AT5G46085,
AT5G46090, DELTA-OAT, CUL4, BSK2, AT5G46620, AT5G46630, AT5G46890, CKB1, AT5G47090, GATA27, AT5G47160, AT5G47210, PME5, AT5G47590, CYP705A5, AT5G48320, RUG2, AT5G48500, KAT5, AT5G07295, LCR12, HCT, WRKY48, AT5G49690, AT5G49700,
AT5G07585, AT5G07595, WR3, QS, HSD6, AT5G51055, AT5G51390, AT5G51650, CPSF160, AT5G51670, AT5G07805, AHG1, AT5G51790, PGM, MBD13, LTI78, AT5G52790, MIR870, AT5G52800, AT5G53110, AT5G07985, PMEPCRF, AT5G53420, AT5G53500, AT5G53710,
AT5G53720, AT5G53780, AT5G53880, AT5G08035, AT5G08045, PSKR2, AT5G53900, AT5G08065, AT5G53990, AT5G54020, MAMI, AT5G54145, AT5G54165, MYB49, HL, FQR1, AT5G54620, G18F, AT5G54865, AT5G54870, AT5G54990, FIP2, AT5G55040, AT5G55045, NOI,
Hsp81.4, HSP81-3, LLG1, ATCRT1, OXS3, PRF3, AT5G57080, AT5G57230, XTH25, AT5G57650, AT5G57655, COL5, AT5G57670, AT5G57710, AT5G57720, AT5G08775, P1R1, AT5G57960, AT5G57970, PLC1, EXO70H7, AT5G08945, AT5G59930, AT5G08950, AT5G60050,
AAK6, AT5G60350, AT5G60400, SIZ1, AT5G60460, HDS, AT5G08960, AT5G60630, AT5G08965, COB, AT5G61120, ACHT5, U2.7, AT5G61560, Tudor2, BON1, IQD23, TRM25, ERL1, AT5G62300, IRE, AT5G09055, AT5G62400, CDF1, AT5G62510,
SRO5, AT5G62570, AT5G62620, TUB2, TUB3, AT5G62720, AT5G62890, AT5G62900, AT5G09125, AT5G09130, EMB2759, AT5G63370, emb2746, AT5G09170, AT5G63680, PP7, VPS20.1, AT5G63990, XYP1, AT5G64230, AT5G64460, TBL12, AT5G64550, AT5G64572, IDL2,
AT5G64690, AT5G64855, DPE1, AT5G65015, ANNAT2, AT5G65030, MAF4, AT5G09305, AT5G65300, AGP7, AT5G65445, UBP17, AT5G09385, AT5G65480, AT5G65530, bHLH093, PCK2, AT5G09435, AT5G65685, XTH6, ACS5, ATGRIP, STR16, MIR170, AT5G66080,
AT5G66090, HIPP27, ARO2, CPK28, AT5G66220, AT5G66230, AT5G66340, RAB18, PLP3b, AT5G66550, AT5G09635, AT5G09675, AT5G66670, AT5G66720, AT5G66800, AT5G66810, AT5G66985, AT5G09825, ARA12, RHS19, NPY3, AT5G67550, ARLA1D, U2.8
